Organism: Mus musculus
Source: miEAA, GO Annotations indirect mature

microRNAs (3):
- mmu-miR-3473c
- mmu-miR-707
- mmu-miR-343

microRNA set: positive regulation of ribosomal small subunit export from nucleus (GO:2000208)
